Structure: hyp_hook
Species: Caenorhabditis elegans
Database: WormBase anatomy annotations
Description: Hypodermis associated with hook sensillum of male, contains nucleus P11.ppp
Identifier: WBbt:0004372
Parent terms: is a hook hypodermal cell

Genes expressed here (3):
- lin-17 (Frizzled-4): WBPaper00002543
- cog-1 (Homeobox domain-containing protein): WBPaper00005610
- mab-5 (Homeobox protein mab-5): WBPaper00001798
